Transcription factor: HOXD3 (homeobox D3)
Species: Homo sapiens
Database: ChEA3 tissue library, brain
Content: genes co-expressed with the factor in samples of this tissue

Co-expressed genes (300):
HOXB3, HOXB5, ONECUT2, PHOX2B, P2RX3, RBP1, HOXB1, HOXB4, HOXC4, SACK1A, NKX1-1, CRABP2, GFRA1, RP11-145O15.2, TMEM132E, SKAP2, SLC5A7, TUBB3, GREB1, CRMP1, KIF26A, HOXA1, HOXA5, HTR3A, HOXD4,
INA, HOXC5, LHX3, MNX1, GPC2, STMN2, DPYSL5, PBX1, BACH2, CHD4, HOXA3, TSHZ1, LA16C-349E11.1, SLIT3, TUBB2B, AC009336.19, RXRG, EBF3, CD24, EPB41, CELSR3, NREP, SLC6A5, MYT1, CACNA1H,
ZMIZ1, CHAT, NGFR, NKX6-1, DPYSL3, PBX3, WI2-2221J1.1, RARB, SPATA19, SERBP1P2, SLC6A18, CTC-756D1.1, SBK1, SEMA3C, RP11-162I7.2, LHX4, KDM1A, AC073325.2, NEFM, VANGL2, KDM6B, NEFL, PLXNA2, SOX14, IGF2BP1,
ILF3, SMARCA4, GLRA2, YBX1, DPYSL4, DTX4, NXPH4, ISL1, IGDCC3, SNX18, MAP6, IRX1, HOXA4, ACVR2B, NSD2, TMEM176B, PCBP4, ELAVL2, ONECUT1, CRABP1, MEIS1, MARCKSL1, RXFP3, NES, UBE2V1P8,
CRACD, MEIS2, ONECUT3, NSG1, HIC2, PAX2, GNRHR2P1, ZSWIM5, MICAL1, HOXB6, FIGNL2, RP11-129H15.1, EEF2, RGMA, HOXB8, MACROH2A2, EEF1A1P41, RHBDL3, RP11-368M16.5, SMARCC1, RP11-216P16.6, PLPPR3, HMGN2P36, RCOR2, JPT1,
HOXB2, GDAP1L1, AC016700.6, KLHL13, CELF3, TUBB, GAB2, ACTG1P23, SCML4, PLPPR1, TSHZ3, RP11-430A19.2, ZSWIM6, GREB1L, XKR7, HOXD8, ZNF618, FNDC5, HES5, ROBO3, DLC1, XPR1, PCDH8, ANKS1A, MIDN,
MEX3B, RNF44, DCX, L1CAM, HCN4, SLC44A5, SLIT2, CBX1, RPS24, OR13H1, ARK2C, RP11-415I12.2, RP11-299J3.6, RGMB, SFPQ, IGLON5, SPSB4, SMPD3, ZNF664, DUSP4, MEX3A, MAPK8, ZNF503, POTEF, TBX20,
RBFOX2, SMARCD1, MAML3, ACKR3, PRPH, SCRT2, TSPAN18, SERPINF2, PAFAH1B3, IRX3, SOX3, PTCH1, BEND3P2, NCAM1, HNRNPA3, PHF21B, ZFTA, RPS13, ADAMTS7, RPL23AP73, CACNG4, RARA, MAB21L2, VSX2, EFNA2,
CSNK1E, NELL1, CTD-2218G20.1, PIK3R3, WDR86, RPL4, CEMIP2, NKAIN1, GTF2I, ECEL1, KCNK5, GMIP, PLXNA1, CSDE1, NRG1, LRRN1, WNT7A, DCHS1, CNST, NIPSNAP1, RCC2, ELAVL4, IGF2BP2, DBN1, FADS2B,
TMEFF1, LHX1, RP11-690C23.5, AUTS2, RP11-573G6.2, RP11-834C11.7, HMGN1, NOVA2, CNTN2, HNRNPD, NUCLEOLIN, AC009977.1, MEIS3, TRIM71, CARS2, KHDRBS1, POU2F1, RPS2P28, PTPRS, FOXB1, RPS2, PRRC2C, ANKRD6, REPIN1, BAHCC1,
SHC2, SRRM2, MINAR1, ACLY, RP1-125I3.4, MLLT11, DOT1L, FNBP1L, AL355480.3, HNRNPUL1, PBX2, MGAT5, AFDN, THA1P, RPSA, H1-10, ISL2, RPL11, RP13-177J6.4, ACACA, FAM193B, CHRNA3, TRIM67, ZBTB46, ST8SIA2,
SESTD1, SEMA6C, POU3F2, RP5-884C9.3, CXXC4, RPS4XP1, KIDINS220, PDAP1, PAK2, WIZ, ODC1, PABPC1, ENOX2, GLRA1, OR5BH1P, FABP6, LMBR1L, HOXB9, MAPK12, RBM8B, PLEKHA8, SQLE, CTD-2049O17.1, CCDC60, APC2
